Organism: Candida parapsilosis CDC317
Source: Gene Ontology annotations
Aspect: biological process
Evidence codes: IEA electronic annotation

Genes annotated directly (1):
- CPAR2_212950 (uncharacterized protein): acts upstream of or within, IEA

Further genes annotated to more specific terms (4):
CHK1, CSC25, CST20, RAS1

GO term: positive regulation of MAPK cascade
Any process that activates or increases the frequency, rate or extent of signal transduction mediated by the MAPK cascade.
Identifier: GO:0043410
Synonyms: positive regulation of MAP kinase cascade; positive regulation of MAP kinase kinase kinase cascade; positive regulation of MAPKKK cascade; positive regulation of mitogen activated protein kinase kinase kinase cascade; positive regulation of mitogen-activated protein kinase cascade; positive regulation of mitogen-activated protein kinase kinase kinase cascade
Parent terms: is a regulation of MAPK cascade; is a positive regulation of intracellular signal transduction
Regulates: positively regulates MAPK cascade
Child terms with annotated genes: positive regulation of pheromone response MAPK cascade (3); positive regulation of p38MAPK cascade (1)
